# Diabetes mellitus

Organism: Homo sapiens
Source: Human Protein Atlas

Genes (86):
ABCC8 ADIPOQ ADRB3 AGPAT2 AKT2 ALMS1 ANGPTL8 APPL1 BCAR1 BLK BSCL2 CAPN10 CAV1 CAVIN1 CCR5 CD38 CDKAL1 CEL CELA2A CISD2 CLEC16A CLPS CTLA4 DCAF17 DMXL2
DNAJC3 DUT DYRK1B EIF2AK3 ENPP1 FOXP3 GCGR GCK GLIS3 GSK3A GSK3B GYS1 HNF1B HNF4A IER3IP1 IFIH1 IL2RA INPPL1 INS INSR IRS1 KCNJ11 KCNQ1 KLF11 LEP
LIPE MAFA MANF MAPK8IP1 MCF2L2 MIA3 MT-ND1 NEUROD1 PAX4 PCYT1A PDX1 PLAGL1 PPARG PPP1R15B PPP1R3A PTF1A PTPN22 PTPRN PTPRN2 RETN RFX6 SH2B3 SLC16A13 SLC19A2 SLC2A4
SLC30A8 STAT3 SUMO4 TBC1D4 TCF7L2 TRMT10A UCP1 UCP3 WFS1 YIPF5 ZFP57
